REC114 (Rec114p)
Saccharomyces cerevisiae, TFLink, small- and large-scale evidence

Targets (309):
GIS3, COR1, YPI1, RPL15B, GDH1, CDA2, BAG7, PYC1, MRPL31, YFH7, RRF1, IME1, TPO1, VID24, ACC1, PRE7, ROX1, CKB1, TSR4, HTB1, NBA1, SIT4, ERP2, SPO24, HXT10,
CKS1, ISU1, UBP6, GAL1, VHR1, ENV9, MIT1, PHD1, MXR2, MDH2, DUF1, SPO7, MRS3, RHO5, YMR1, RIB1, TES1, ECM30, NUP60, CTT1, TPO2, MAM3, ADH7, UBI4, ASF1,
IMA2, HTA2, IPT1, CDC15, YEH1, ELO2, TY1B-DR5, YHM2, SSA1, MPC3, TIM23, MLS1, PEX22, MGA1, RPM2, HXT13, ROG3, ICL1, BOP2, RCF2, RMI1, POT1, ATG18, FUI1, STP4,
MDM10, ATG10, HYP2, GPD2, SRF1, BET5, ARO10, CAK1, HAP4, RPL43B, SPO20, ATE1, DIF1, PUF3, TRM13, EMC6, YPS3, CIN5, CIT2, YME2, MTC7, PCM1, YAP1802, HSP42, SNQ2,
UGA3, ACO1, ERG6, SOK2, UFO1, RAS1, NCE103, REG2, RPN11, MDJ1, CUE4, EFB1, BTN2, SAD1, PEX9, HSP12, HXT11, BNR1, UTP23, SUT1, CFD1, HEK2, SND3, HTB2, APT2,
RFC2, TRZ1, PUG1, GID8, AMF1, DIP5, ERS1, YAE1, RAD18, HXT17, MTL1, TOG1, MAL33, DCP2, NUF2, ADR1, COQ10, GIP2, HOR7, MTD1, TMA10, MDM12, SRL1, RGI2, AMD1,
MEP3, SCW11, CRS5, CPA1, FET3, PAU5, JAC1, FBP1, HHF1, LEU2, CTR86, HSL7, EST3, ADY2, SDH6, ALD4, MYO2, PAU7, PDR15, URA2, MAS2, DDR2, ATO2, SYG1, RRP7,
RSB1, TMA20, PRB1, JEN1, PDR16, TIP20, PDR8, IMD2, MTW1, RRT6, RPS3, ISA1, HTA1, CRC1, ERG4, OPI10, PTR2, GAT2, RRN11, GAP1, GDB1, SLS1, LYS20, PHM8, SKS1,
AAC1, ILV5, PUT1, TEC1, ALD6, GET1, SNF11, LSM8, HHY1, RTS3, MAD2, SAW1, GAL10, MNN4, TBS1, MET30, RSM7, SEC4, ERJ5, DCV1, FLO11, FRT1, PMP2, APQ13, FUS1,
PCK1, CWH41, REC107, ANP1, PES4, HHT1, MSO1, POF1, MIC27, YAP6, FUN14, COG7, MAN2, STL1, PHO91, TFC3, PLB1, CAR2, HXT6, CCW22, PDR1, TY1A-DR5, CMR3, UTH1, PDR5,
SRC1, ECM13, GLT1, KAP122, BET1, SNA2, SDS23, PMA1, SUE1, PUF4, KIN3, RPB8, RAD54, IDH1, RBA50, GIP3, GTT3, GAL2, BIM1, PHM7, RPL41B, KEG1, ILV2, TSL1, CUS1,
CPA2, HAS1, OLE1, HER1, URA6, ATG41, ARB1, TY1A-A, ISU2, AHP1, ATG33, NCA3, GAC1, ACH1, YAP1, APD1, IRC25, VTC2, SFC1, PHO89, RGS2, BET4, FAA1, ZPR1, TDA1,
YAT1, LYS9, FLO10, YRF1-6, AHC2, CAT2, ZWF1, URM1, FMP48
